Organism: Rattus norvegicus
Source: Reactome, Enrichment Map gene sets
Note: members projected from human orthologs

Genes (14):
- Pcna (proliferating cell nuclear antigen)
- Pola1 (DNA polymerase alpha 1, catalytic subunit)
- Pola2 (DNA polymerase alpha 2, accessory subunit)
- Pold1 (DNA polymerase delta 1, catalytic subunit)
- Pold2 (DNA polymerase delta 2, accessory subunit)
- Pold3 (DNA polymerase delta 3, accessory subunit)
- Pold4 (DNA polymerase delta 4, accessory subunit)
- Prim1 (DNA primase subunit 1)
- Prim2 (DNA primase subunit 2)
- Rfc1 (replication factor C subunit 1)
- Rfc2 (replication factor C subunit 2)
- Rfc3 (replication factor C subunit 3)
- Rfc4 (replication factor C subunit 4)
- Rfc5 (replication factor C subunit 5)

Pathway: Leading Strand Synthesis
Identifier: 10183707
